# recombinational repair (GO:0000725)

Organism: Caenorhabditis elegans
Source: WormEnrichr library GO Biological Process GeneRIF Predicted zscore
Set type: genes predicted for the term from their co-expression with genes already linked to it

Genes (200):
eri-1, cku-70, gpa-16, ZK973.1, tbcd-1, wrn-1, F52B5.2, dna-2, ints-1, hrde-1, sun-1, npp-9, drsh-1, zyg-9, C17G10.1, smc-6, pid-5, smc-4, sin-3, him-17, ima-2, pash-1, mut-7, zwl-1, plk-1,
xnd-1, D1044.6, met-2, cye-1, R11D1.1, kca-1, F26G1.1, mre-11, chs-1, C06A1.4, glp-1, B0432.8, T23H2.3, nasp-2, gsox-1, scc-1, T07C4.3, usip-1, rcor-1, tim-1, C28A5.1, mex-1, ppm-1.D, usp28, H05L14.2,
duo-1, klp-19, lem-3, mcm-10, apc-1, npp-21, ythc-2, duo-3, pgap-1, egg-1, cpb-3, R09A8.2, npp-15, W04A8.6, ZK688.5, Y43E12A.3, Y34D9A.7, pold-1, C30G12.6, sel-5, ufd-3, sqv-5, F23D12.2, ani-1, citk-2,
glh-3, ulp-1, hcp-1, wago-1, rpn-2, smgl-2, W06B4.1, tbc-2, mip-2, C32D5.10, rtel-1, F54E12.2, hpo-40, htp-3, rme-2, T24D1.2, F56C9.6, hcp-4, wee-1.3, cpg-1, snpc-4, orc-1, rev-3, R10H10.7, imb-3,
C50E3.5, Y24F12A.1, elli-1, K12D12.5, crml-1, C49F5.6, mel-28, brf-1, rga-3, F45F2.10, ubxn-6, gld-3, ima-1, ced-3, rod-1, F33G12.3, memi-2, nefr-1, aspm-1, clk-2, wdr-5.3, F55A12.5, npp-6, T19B4.5, ztf-20,
npp-3, mrp-7, memi-1, ints-2, par-4, msh-2, sumv-1, chl-1, ifet-1, npp-10, R07B7.2, xpf-1, mcm-2, coh-4, spt-16, C50B6.3, dut-1, mip-1, hcp-2, npp-14, parp-1, klc-1, nos-1, puf-11, Y53F4B.9,
hsr-9, gla-3, M116.5, zif-1, drp-1, C50F2.2, czw-1, ari-1.4, zim-3, nmy-2, such-1, F25G6.9, lotr-1, T26A5.2, ect-2, isw-1, him-1, daz-1, efa-6, nemp-1, H04D03.2, K11H3.4, F46B6.5, ntl-2.2, sep-1,
F33E11.3, hira-1, gon-4, R119.1, spd-2, ubq-1, athp-1, rmh-1, cbd-1, egg-2, oops-1, srgp-1, T16G12.6, spd-5, lex-1, icp-1, trcs-2, puf-8, msh-6, K09E3.7, C08F8.3, dgtr-1, uba-2, ubr-5, pole-1
